GO term: amino acid transmembrane transporter activity
Species: Caenorhabditis elegans
Database: Gene Ontology annotations
Description: Enables the transfer of amino acids from one side of a membrane to the other. Amino acids are organic molecules that contain an amino group and a carboxyl group.
Identifier: GO:0015171
Synonyms: amino acid permease activity
Parent terms: is a transmembrane transporter activity
Child terms with annotated genes: glutamate-gated receptor activity (2); amino acid:monoatomic cation symporter activity (19); acidic amino acid transmembrane transporter activity (12); basic amino acid transmembrane transporter activity (3); neutral L-amino acid transmembrane transporter activity (9); L-amino acid transmembrane transporter activity (39); gamma-aminobutyric acid transmembrane transporter activity (7)
Aspect: molecular function
Evidence codes: IBA biological aspect of ancestor; NAS non-traceable author statement

Genes annotated directly: enables, IBA (4):
- F23F1.6 (Cationic amino acid transporter C-terminal domain-containing protein)
- B0454.6 (Cationic amino acid transporter C-terminal domain-containing protein)
- Y53F4B.12 (Amino acid permease/ SLC12A domain-containing protein)
- C50D2.2 (Cationic amino acid transporter C-terminal domain-containing protein)

Complexes and other annotated entities (1):
- nrfl-1-aat-6 complex: enables, NAS PMID:30560135

Further genes annotated to more specific terms (50):
- aat-1 (Large neutral amino acids transporter small subunit 1)
- aat-2 (Amino Acid Transporter)
- aat-3 (Large neutral amino acids transporter small subunit 1)
- aat-4 (Amino acid transporter)
- aat-5 (Amino Acid Transporter)
- aat-6 (Amino acid transporter protein 6)
- aat-7 (Amino Acid Transporter)
- aat-8 (Amino acid transporter)
- aat-9 (Amino acid transporter)
- atgp-2 (Glycosyl hydrolase family 13 catalytic domain-containing protein)
- C09E8.1 (Sodium-and chloride-dependent glycine transporter 2)
- ctns-1 (Cystinosin homolog)
- eat-4 (Major facilitator superfamily (MFS) profile domain-containing protein;putative vesicular glutamate transporter eat-4)
- F13H10.3 (Amino acid transporter transmembrane domain-containing protein;Sodium-coupled neutral amino acid transporter 9 homolog)
- F56F4.3 (Sodium-dependent dopamine transporter)
- glr-1 (Glutamate receptor 1)
- glt-1 (Excitatory amino acid transporter)
- glt-3 (Putative sodium-dependent excitatory amino acid transporter glt-3)
- glt-4 (Amino acid transporter;Putative sodium-dependent excitatory amino acid transporter glt-4)
- glt-5 (Amino acid transporter)
- glt-6 (Putative sodium-dependent excitatory amino acid transporter glt-6)
- glt-7 (Amino acid transporter)
- K02F3.2 (putative calcium-binding mitochondrial carrier K02F3.2)
- laat-1 (Lysosomal amino acid transporter 1)
- mfsd-12 (Major facilitator superfamily domain-containing protein 12)
- nmr-2 (Ionotropic glutamate receptor C-terminal domain-containing protein;PBPe domain-containing protein)
- skat-1 (putative amino acid transporter skat-1)
- slc-25A18.1 (Mitochondrial glutamate carrier 1)
- slc-25A18.2 (SLC (SoLute Carrier) homolog)
- slc-25A29 (Mitochondrial carnitine/acylcarnitine carrier protein CACL)
- slc-36.1 (Amino acid transporter transmembrane domain-containing protein)
- slc-36.2 (Amino acid transporter transmembrane domain-containing protein)
- slc-36.3 (Amino acid transporter transmembrane domain-containing protein)
- slc-36.4 (Amino acid transporter transmembrane domain-containing protein)
- slc-36.5 (Amino acid transporter transmembrane domain-containing protein)
- snf-1 (Sodium: Neurotransmitter symporter Family)
- snf-10 (Transporter)
- snf-11 (Transporter)
- snf-12 (Sodium-dependent transporter snf-12)
- snf-2 (Transporter)
- snf-3 (Sodium- and chloride-dependent betaine transporter)
- snf-5 (Sodium-dependent transporter snf-5)
- snf-6 (Sodium-dependent acetylcholine transporter)
- snf-7 (Transporter)
- snf-9 (Sodium-dependent nutrient amino acid transporter 1)
- T10F2.2 (Mitochondrial ornithine transporter 1)
- unc-47 (Vesicular GABA transporter)
- vglu-2 (Major facilitator superfamily (MFS) profile domain-containing protein)
- vglu-3 (putative vesicular glutamate transporter vglu-3)
- Y51F10.4 (Aa_trans domain-containing protein;Amino acid transporter transmembrane domain-containing protein)
